Organism: Homo sapiens
Source: Harmonizome dataset GO Cellular Component Annotations 2025
Set type: cellular component
Association: gene-cellular component associations from curated gene annotations
Measurement: association by literature curation

Genes (16):
APOA1, APOA2, APOA4, APOA5, APOB, APOC1, APOC2, APOC3, APOC4, APOE, APOH, APOL1, APOM, APP, PCYOX1, SELENOS

Set: triglyceride-rich plasma lipoprotein particle
Link: http://amigo.geneontology.org/amigo/term/GO:0034385
